Disease: autosomal recessive nonsyndromic deafness 32
Species: Rattus norvegicus
Database: Rat Genome Database disease ontology annotations
Description: An autosomal recessive nonsyndromic deafness that is characterized by prelingual onset with severe to profound, stable hearing loss and male infertility in some affected men that has material basis in mutation in the CDC14A gene on chromosome 1p21.2.
Identifier: DOID:0110491
Synonyms: autosomal recessive deafness 105; autosomal recessive deafness 32; autosomal recessive deafness 32, with or without immotile sperm; autosomal recessive nonsyndromic deafness 105; AUTOSOMAL RECESSIVE NONSYNDROMIC HEARING LOSS 32; CDC14A-RELATED CONDITION
Parent terms: is a autosomal recessive nonsyndromic deafness
Evidence codes: ISO sequence orthology; ISS sequence or structural similarity

Genes annotated directly (1):
- Cdc14a (cell division cycle 14A): ISO from OMIM; ISO from ClinVar PMID:24033266; ISO from CTD PMID:27259055; 1 more
